malignantly
Homo sapiens, Harmonizome dataset GeneRIF Biological Term Annotations

Set type: biological term
Association: gene-biological term associations from literature-supported statements describing functions of genes
Measurement: association by literature curation

Genes (8):
- LOXL2 (lysyl oxidase like 2)
- EZR (ezrin)
- TNFRSF10B (TNF receptor superfamily member 10b)
- HRAS (HRas proto-oncogene, GTPase)
- CHP1 (calcineurin like EF-hand protein 1)
- SLC9A1 (solute carrier family 9 member A1)
- BECN1 (beclin 1)
- KCNK9 (potassium two pore domain channel subfamily K member 9)
